Amylin receptor complex
Homo sapiens, Enrichr library Jensen COMPARTMENTS

Set type: proteins located in a subcellular compartment
Resource: http://compartments.jensenlab.org/

Genes (15):
A4GALT ACKR5 AIF1 AMY2B ATP5F1B CALCRL IAPP INS LEP RAMP1 RAMP3 SCN10A SCN11A SCN8A TRPV4
